vegetative growth: decreased rate (1,4-dithiothreitol)
Saccharomyces cerevisiae S288C, Saccharomyces Genome Database phenotype annotations

Parent terms: is a vegetative growth: decreased rate

Genes whose perturbation gives this phenotype (40):
- SUF17 (tRNA-Gly): null, systematic mutation set, SCD (0.67% Bacto-yeast nitrogen base w/o amino acids 2% gluc PMID:24453985
- YNCD0028W (tRNA-Ser): null, systematic mutation set, SCD (0.67% Bacto-yeast nitrogen base w/o amino acids 2% gluc PMID:24453985
- YNCM0004C (tRNA-Arg): null, systematic mutation set, SCD (0.67% Bacto-yeast nitrogen base w/o amino acids 2% gluc PMID:24453985
- YNCF0004C (tRNA-Asn): null, systematic mutation set, SCD (0.67% Bacto-yeast nitrogen base w/o amino acids 2% gluc PMID:24453985
- YNCH0005W (tRNA-Gln): null, systematic mutation set, SCD (0.67% Bacto-yeast nitrogen base w/o amino acids 2% gluc PMID:24453985
- YNCD0021C (tRNA-Glu): null, systematic mutation set, SCD (0.67% Bacto-yeast nitrogen base w/o amino acids 2% gluc PMID:24453985
- YNCH0004C (tRNA-Ser): null, systematic mutation set, SCD (0.67% Bacto-yeast nitrogen base w/o amino acids 2% gluc PMID:24453985
- YNCM0025C (tRNA-Lys): null, systematic mutation set, SCD (0.67% Bacto-yeast nitrogen base w/o amino acids 2% gluc PMID:24453985
- YNCM0035C (tRNA-Ala): null, systematic mutation set, SCD (0.67% Bacto-yeast nitrogen base w/o amino acids 2% gluc PMID:24453985
- YNCO0018W (tRNA-Asn): null, systematic mutation set, SCD (0.67% Bacto-yeast nitrogen base w/o amino acids 2% gluc PMID:24453985
- YNCN0011W (tRNA-Pro): null, systematic mutation set, SCD (0.67% Bacto-yeast nitrogen base w/o amino acids 2% gluc PMID:24453985
- YNCJ0019C (tRNA-Trp): null, systematic mutation set, SCD (0.67% Bacto-yeast nitrogen base w/o amino acids 2% gluc PMID:24453985
- YNCD0015C (tRNA-Ile): null, systematic mutation set, SCD (0.67% Bacto-yeast nitrogen base w/o amino acids 2% gluc PMID:24453985
- YNCH0009C (tRNA-Phe): null, systematic mutation set, SCD (0.67% Bacto-yeast nitrogen base w/o amino acids 2% gluc PMID:24453985
- YNCD0026W (tRNA-Lys): null, systematic mutation set, SCD (0.67% Bacto-yeast nitrogen base w/o amino acids 2% gluc PMID:24453985
- YNCM0009C (tRNA-Ser): null, systematic mutation set, SCD (0.67% Bacto-yeast nitrogen base w/o amino acids 2% gluc PMID:24453985
- IMT3 (tRNA-Met): null, systematic mutation set, SCD (0.67% Bacto-yeast nitrogen base w/o amino acids 2% gluc PMID:24453985
- YNCD0023C (tRNA-Phe): null, systematic mutation set, SCD (0.67% Bacto-yeast nitrogen base w/o amino acids 2% gluc PMID:24453985
- SUF2 (tRNA-Pro): null, systematic mutation set, SCD (0.67% Bacto-yeast nitrogen base w/o amino acids 2% gluc PMID:24453985
- IMT4 (tRNA-Met): null, systematic mutation set, SCD (0.67% Bacto-yeast nitrogen base w/o amino acids 2% gluc PMID:24453985
- YNCF0014C (tRNA-Lys): null, systematic mutation set, SCD (0.67% Bacto-yeast nitrogen base w/o amino acids 2% gluc PMID:24453985
- YNCB0018W (tRNA-Glu): null, systematic mutation set, SCD (0.67% Bacto-yeast nitrogen base w/o amino acids 2% gluc PMID:24453985
- YNCJ0015W (tRNA-Val): null, systematic mutation set, SCD (0.67% Bacto-yeast nitrogen base w/o amino acids 2% gluc PMID:24453985
- YNCL0038W (tRNA-Ile): null, systematic mutation set, SCD (0.67% Bacto-yeast nitrogen base w/o amino acids 2% gluc PMID:24453985
- YNCK0005C (tRNA-Glu): null, systematic mutation set, SCD (0.67% Bacto-yeast nitrogen base w/o amino acids 2% gluc PMID:24453985
- YNCO0012C (tRNA-Arg): null, systematic mutation set, SCD (0.67% Bacto-yeast nitrogen base w/o amino acids 2% gluc PMID:24453985
- YNCG0007C (tRNA-Lys): null, systematic mutation set, SCD (0.67% Bacto-yeast nitrogen base w/o amino acids 2% gluc PMID:24453985
- YNCN0012C (tRNA-Ile): null, systematic mutation set, SCD (0.67% Bacto-yeast nitrogen base w/o amino acids 2% gluc PMID:24453985
- YNCG0020C (tRNA-Phe): null, systematic mutation set, SCD (0.67% Bacto-yeast nitrogen base w/o amino acids 2% gluc PMID:24453985
- YNCP0018C (tRNA-Cys): null, systematic mutation set, SCD (0.67% Bacto-yeast nitrogen base w/o amino acids 2% gluc PMID:24453985
- YNCC0005W (tRNA-Asn): null, systematic mutation set, SCD (0.67% Bacto-yeast nitrogen base w/o amino acids 2% gluc PMID:24453985
- YNCJ0017C (tRNA-Gly): null, systematic mutation set, SCD (0.67% Bacto-yeast nitrogen base w/o amino acids 2% gluc PMID:24453985
- YNCB0017C (tRNA-Cys): null, systematic mutation set, SCD (0.67% Bacto-yeast nitrogen base w/o amino acids 2% gluc PMID:24453985
- SUP17 (tRNA-Ser): null, systematic mutation set, SCD (0.67% Bacto-yeast nitrogen base w/o amino acids 2% gluc PMID:24453985
- YNCO0019W (tRNA-Asp): null, systematic mutation set, SCD (0.67% Bacto-yeast nitrogen base w/o amino acids 2% gluc PMID:24453985
- YNCD0004W (tRNA-Ala): null, systematic mutation set, SCD (0.67% Bacto-yeast nitrogen base w/o amino acids 2% gluc PMID:24453985
- YNCG0042C (tRNA-Trp): null, systematic mutation set, SCD (0.67% Bacto-yeast nitrogen base w/o amino acids 2% gluc PMID:24453985
- YNCO0004C (tRNA-Gly): null, systematic mutation set, SCD (0.67% Bacto-yeast nitrogen base w/o amino acids 2% gluc PMID:24453985
- YNCJ0001C (tRNA-Thr): null, systematic mutation set, SCD (0.67% Bacto-yeast nitrogen base w/o amino acids 2% gluc PMID:24453985
- YNCP0008C (tRNA-Phe): null, systematic mutation set, SCD (0.67% Bacto-yeast nitrogen base w/o amino acids 2% gluc PMID:24453985
